lymphedema-distichiasis syndrome
Drosophila melanogaster, Alliance of Genome Resources disease annotations

A syndrome characterized by lymphedema of the limbs and double rows of eyelashes that has material basis in heterozygous mutation in the FOXC2 gene on chromosome 16q24.1.

Identifier: DOID:0111509
Synonyms: hereditary lymphedema-distichiasis syndrome; LPHDST; lymphedema with distichiasis
Parent terms: is a autosomal dominant disease; is a syndrome; is a lymphedema
Evidence codes: IEA electronic annotation

Associated genes (1):
- croc (crocodile): implicated via orthology, IEA based on FOXC2 (Hsa)
